TG(20:2n6/20:0/20:4(5Z,8Z,11Z,14Z))
Homo sapiens, Harmonizome dataset HMDB Metabolites of Enzymes

Link: http://www.hmdb.ca/metabolites/HMDB53318
Set type: metabolite
Association: protein-metabolite associations by manual literature curation
Measurement: association by literature curation

Genes (34):
APOA1, APOA4, APOA5, APOB, APOC3, APOE, CD36, CEL, CES1, CETP, CPT1A, CPT1B, CPT2, DGAT1, DGAT2, LIPA, LIPC, LIPE, LIPF, LIPG, LPL, MGLL, MOGAT1, MOGAT2, MOGAT3,
MTTP, P4HB, PLB1, PNLIP, PNLIPRP1, PNLIPRP2, PNPLA3, PNPLA4, SLC27A1
